Phenotype: abnormal otolith organ morphology
Species: Mus musculus
Database: Mouse Genome Informatics, Mammalian Phenotype annotations of single-gene genotypes
Description: any structural anomaly in the utricle and saccule of the inner ear which possess otoliths and respond to linear acceleration and deceleration, including gravity
Identifier: MP:0004425
Parent terms: is a abnormal inner ear vestibule morphology; is a abnormal vestibular labyrinth morphology
Child terms with annotated genes: abnormal vestibular saccule morphology (49); abnormal utricle morphology (42)

Genes whose perturbation gives this phenotype (2):
- Hmx3 (H6 homeobox 3): Hmx3<tm1Tlu>/Hmx3<tm1Tlu> PMID:9435283; Hmx3<tm2Tlu>/Hmx3<tm2Tlu> PMID:9435283
- Pax2 (paired box 2): Pax2<tm1Mbu>/Pax2<tm1Mbu> PMID:10934015; Pax2<tm1Mbu>/Pax2<tm2(Pax5)Mbu> PMID:10934015

Further genes annotated to more specific terms (55):
- Slc12a2 (solute carrier family 12, member 2)
- Hes1 (hes family bHLH transcription factor 1)
- Lmx1a (LIM homeobox transcription factor 1 alpha)
- Pou4f3 (POU domain, class 4, transcription factor 3)
- Pax3 (paired box 3)
- Phex (phosphate regulating endopeptidase homolog, X-linked)
- Hes5 (hes family bHLH transcription factor 5)
- Kcne1 (potassium voltage-gated channel, Isk-related subfamily, member 1)
- rg
- Myo15a (myosin XVA)
- Atg5 (autophagy related 5)
- Marveld2 (MARVEL (membrane-associating) domain containing 2)
- Fgf3 (fibroblast growth factor 3)
- Atp2b2 (ATPase, Ca++ transporting, plasma membrane 2)
- Mctp1 (multiple C2 domains, transmembrane 1)
- Kit (Kit proto-oncogene receptor tyrosine kinase)
- Hmx2 (H6 homeobox 2)
- Ush1g (USH1 protein network component sans)
- Atg4b (autophagy related 4B, cysteine peptidase)
- S1pr2 (sphingosine-1-phosphate receptor 2)
- Pcdh15 (protocadherin 15)
- Grxcr1 (glutaredoxin, cysteine rich 1)
- Rest (RE1-silencing transcription factor)
- Cachd1 (cache domain containing 1)
- Slc25a13 (solute carrier family 25 (mitochondrial carrier, adenine nucleotide translocator), member 13)
- Sig (sightless)
- Dlx5 (distal-less homeobox 5)
- Cdh23 (cadherin related 23 (otocadherin))
- Tbx10 (T-box 10)
- Sox2 (SRY (sex determining region Y)-box 2)
- Eya1 (EYA transcriptional coactivator and phosphatase 1)
- Otx1 (orthodenticle homeobox 1)
- Shh (sonic hedgehog signaling molecule)
- Tmie (transmembrane inner ear)
- Tmprss3 (transmembrane protease, serine 3)
- Otog (otogelin)
- Gy (gyro deletion region)
- Gata3 (GATA binding protein 3)
- Kcnj10 (potassium inwardly-rectifying channel, subfamily J, member 10)
- Gbx2 (gastrulation brain homeobox 2)
- Hoxa1 (homeobox A1)
- Fgf10 (fibroblast growth factor 10)
- Ntrk2 (neurotrophic tyrosine kinase, receptor, type 2)
- Slc26a4 (solute carrier family 26, member 4)
- Mitf (melanogenesis associated transcription factor)
- Myo7a (myosin VIIA)
- Foxi1 (forkhead box I1)
- Kcnq1 (potassium voltage-gated channel, subfamily Q, member 1)
- Tmc1 (transmembrane channel-like gene family 1)
- Six1 (sine oculis-related homeobox 1)
- Oc90 (otoconin 90)
- Atf2 (activating transcription factor 2)
- Espn (espin)
- Srrm4 (serine/arginine repetitive matrix 4)
- Myo6 (myosin VI)
